# encephalomyelitis

Organism: Drosophila melanogaster
Source: Alliance of Genome Resources disease annotations
Evidence codes: IEA electronic annotation

A general term indicating inflammation of the BRAIN and SPINAL CORD, often used to indicate an infectious process, but also applicable to a variety of autoimmune and toxic-metabolic conditions. There is significant overlap regarding the usage of this term and ENCEPHALITIS in the literature.

Associated genes (48):
- CG4408 (uncharacterized protein): marker via orthology, IEA based on Cpb2 (Rno)
- Hmgcr (HMG Coenzyme A reductase): implicated via orthology, IEA based on Hmgcr (Rno)
- Rho1 (Rho1): marker via orthology, IEA based on Rhoa (Rno)
- Fas2 (Fasciclin 2): marker via orthology, IEA based on Ncam1 (Rno)
- Eglp1 (Entomoglyceroporin 1): marker via orthology, IEA based on Aqp4 (Rno)
- tau (tau): implicated via orthology, IEA based on Mapt (Rno)
- Stat92E (Signal-transducer and activator of transcription protein at 92E): marker via orthology, IEA based on Stat4 (Rno)
- hop (hopscotch): implicated via orthology, IEA based on Jak3 (Rno)
- Dcp-1 (Death caspase-1): marker via orthology, IEA based on Casp3 (Rno)
- how (held out wings): marker via orthology, IEA based on Qki (Rno)
- CG3108 (uncharacterized protein): marker via orthology, IEA based on Cpb2 (Rno)
- Mcr (Macroglobulin complement-related): implicated via orthology, IEA based on A2m (Rno)
- Eglp3 (Entomoglyceroporin 3): marker via orthology, IEA based on Aqp4 (Rno)
- CG2915 (uncharacterized protein): marker via orthology, IEA based on Cpb2 (Rno)
- Toll-9 (Toll-9): marker via orthology, IEA based on Tlr2 (Rno)
- CG8539 (uncharacterized protein): marker via orthology, IEA based on Cpb2 (Rno)
- SF2 (Splicing factor 2): implicated via orthology, IEA based on SRSF9 (Hsa)
- Tollo (tollo): marker via orthology, IEA based on Tlr4 (Rno)
- Timp (Tissue inhibitor of metalloproteases): marker via orthology, IEA based on Timp3 (Rno)
- CG14820 (uncharacterized protein): marker via orthology, IEA based on Cpb2 (Rno)
- Tl (Toll): marker via orthology, IEA based on Tlr2 (Rno), Tlr4 (Rno)
- Tace (tace): marker via orthology, IEA based on Adam17 (Rno)
- Pvf1 (PDGF- and VEGF-related factor 1): implicated via orthology, IEA based on Pdgfb (Rno)
- CG12374 (uncharacterized protein): marker via orthology, IEA based on Cpb2 (Rno)
- CG18585 (uncharacterized protein): marker via orthology, IEA based on Cpb2 (Rno)
- CG8562 (uncharacterized protein): marker via orthology, IEA based on Cpb2 (Rno)
- Pvr (PDGF- and VEGF-receptor related): implicated via orthology, IEA based on FLT1 (Hsa), Pdgfra (Rno), Pdgfrb (Rno)
- CG8560 (uncharacterized protein): marker via orthology, IEA based on Cpb2 (Rno)
- Eglp2 (Entomoglyceroporin 2): marker via orthology, IEA based on Aqp4 (Rno)
- CG4017 (uncharacterized protein): marker via orthology, IEA based on Cpb2 (Rno)
- if (inflated): implicated via orthology, IEA based on Itga4 (Rno)
- bbg (big bang): implicated via orthology, IEA based on Il16 (Rno)
- CG42264 (uncharacterized protein): marker via orthology, IEA based on Cpb2 (Rno)
- Tehao (tehao): marker via orthology, IEA based on Tlr2 (Rno), Tlr4 (Rno)
- CG18417 (uncharacterized protein): marker via orthology, IEA based on Cpb2 (Rno)
- M6 (M6): implicated via orthology, IEA based on PLP1 (Hsa)
- hh (hedgehog): marker via orthology, IEA based on Shh (Rno)
- kon (kon-tiki): marker via orthology, IEA based on Cspg4 (Rno)
- Eglp4 (Entomoglyceroporin 4): marker via orthology, IEA based on Aqp4 (Rno)
- cac (cacophony): marker via orthology, IEA based on Cacna1b (Rno)
- Drice (Death related ICE-like caspase): marker via orthology, IEA based on Casp3 (Rno)
- CG3097 (uncharacterized protein): marker via orthology, IEA based on Cpb2 (Rno)
- CG17633 (uncharacterized protein): marker via orthology, IEA based on Cpb2 (Rno)
- Drip (drip): marker via orthology, IEA based on Aqp4 (Rno)
- Decay (Death executioner caspase related to Apopain/Yama): marker via orthology, IEA based on Casp3 (Rno)
- CG7025 (uncharacterized protein): marker via orthology, IEA based on Cpb2 (Rno)
- CG8563 (uncharacterized protein): marker via orthology, IEA based on Cpb2 (Rno)
- CG32379 (uncharacterized protein): marker via orthology, IEA based on Cpb2 (Rno)

Further genes annotated to more specific terms (6):
CG31661, CG31926, CG31928, CG43366, SerT, Spn85F

Identifier: DOID:640
Synonyms: encephalitis &/or myelitis; inflammatory encephalomyelitis; myeloencephalitis
Parent terms: is a central nervous system disease; is a Inflammation
Child terms with annotated genes: chronic fatigue syndrome (7)
